Set: NAFAMOSTAT
Species: Homo sapiens
Database: Harmonizome dataset DGIdb Drug Targets 2026
Link: https://dgidb.org/results?searchType=drug&searchTerms=NAFAMOSTAT
Set type: drug
Association: protein-drug associations by data aggregation and curation
Measurement: association by data aggregation

Genes (11):
- C1R (complement C1r)
- TRPM7 (transient receptor potential cation channel subfamily M member 7)
- TPSAB1 (tryptase alpha/beta 1)
- ASIC2 (acid sensing ion channel subunit 2)
- TFF2 (trefoil factor 2)
- TMPRSS2 (transmembrane serine protease 2)
- PRSS1 (serine protease 1)
- ASIC3 (acid sensing ion channel subunit 3)
- ASIC1 (acid sensing ion channel subunit 1)
- TNF (tumor necrosis factor)
- ALDH1A1 (aldehyde dehydrogenase 1 family member A1)
